Organism: Homo sapiens
Source: Harmonizome dataset GO Biological Process Annotations
Set type: biological process
Association: gene-biological process associations from curated gene annotations
Measurement: association by literature curation

Genes (8):
AICDA, APOBEC3H, APOBEC3G, APOBEC2, CDA, APOBEC3F, APOBEC1, APOBEC3C

Gene list: cytidine catabolic process
The chemical reactions and pathways resulting in the breakdown of cytidine, cytosine riboside, a widely distributed nucleoside. (Gene Ontology, GO_0006216)
Link: http://amigo.geneontology.org/amigo/term/GO:0006216
